Orthogeomys grandis: curated Gene Ontology annotations
Source: UniProt-GOA
Evidence codes: ISS sequence or structural similarity

mitochondrial inner membrane (cellular component, GO:0005743)
- MT-CO1 (Cytochrome c oxidase subunit 1): located in, ISS

respiratory chain complex IV (cellular component, GO:0045277)
- MT-CO1: part of, ISS

cytochrome-c oxidase activity (molecular function, GO:0004129)
- MT-CO1: enables, ISS; contributes to, ISS
